Gene set: MP_ABNORMAL_SMALL_INTESTINE_MORPHOLOGY
Species: Mus musculus
Database: MSigDB 2026.2.Mm, Mammalian Phenotype Ontology
Description: any structural anomaly of the portion of the digestive tube between the stomach and the cecum, consisting of the duodenum, ileum and jejunum
Exact source: MP:0000496

Members (171):
Abcc4 Actg2 Ada Adam17 Adcy9 Agpat2 Agr2 Ak4 Alkbh1 Alpl Angpt2 Ap1m2 Arhgap17 Atg16l1 B4galt1 Bcam Bcl2 Bcr Brca1 Bscl2 Cadps2 Camsap3 Car2 Car9 Cbfa2t2
Cd36 Cdkn1c Cdx2 Celsr3 Cftr Chtop Clcn3 Cldn15 Clmp Cmip Crb3 Ctnnb1 Ctsd Cx3cr1 Dennd5b Dnal1 E2f3 E2f4 Ehbp1l1 Ehf Enpp7 Ep300 Epcam Ercc5 Ezr
Fads6 Fam227b Fbxl3 Fdx2 Fen1 Fermt1 Fgf9 Fhit Foxl1 Fpr3 Fzd5 Gata6os Gatm Gdnf Gpx1 Hecw2 Hprt1 Hr Htr2a Icos Id2 Igf2bp1 Igsf3 Ihh Il2ra
Il6st Inpp5d Ireb2 Kif16b Kit Kl Klf5 Lama5 Ldaf1 Lipa Lpo Man2c1 Manba Mcm2 Mertk Mex3a Mnx1 Myc Myo1a Myo5b Nfix Nkx2-3 Nos1 Nrip1 Nucks1
Pax7 Pdgfa Pdgfc Pdx1 Pik3cd Pitx2 Plet1 Plg Pls1 Pot1a Ppargc1a Pramel12 Prkg1 Psmb11 Psph Ptgs1 Ptk6 Pygo2 Rab8a Rbm22 Rc3h1 Recql4 Ret Rnase4 Runx1t1
Sav1 Sec23b Sgpl1 Shh Slc12a2 Slc12a5 Slc22a4 Slc24a3 Slc29a3 Slc51a Slc5a1 Slc5a7 Slc6a4 Slc9a8 Smad4 Smtn Soat2 Spdef Spink1 Stk11 Stpg4 Stx2 Tcf7l2 Tdp2 Ten1
Tent5c Tff1 Tgfb2 Tgfb3 Thra Tie1 Tlx2 Tmem248 Tns3 Tox Trim71 Trp73 Tvp23b Txnip Uggt2 Ush1c Usp22 Vamp4 Wasf1 Ybx3 Yipf6
